Organism: Canis lupus familiaris
Source: Gene Ontology annotations
Aspect: biological process
Evidence codes: IEA electronic annotation

Genes annotated directly: involved in, IEA (18):
NOTCH1, GATA5, TWIST1, GATA4, ADAMTS19, BMP4, GATA3, ADAMTS5, ELN, SMAD6, TGFBR2, TBX20, TIE1, EMILIN1, TGFB1, DLL4, HEY2, SLIT3

GO term: aortic valve morphogenesis
The process in which the structure of the aortic valve is generated and organized.
Identifier: GO:0003180
Parent terms: is a heart valve morphogenesis; part of aortic valve development
